Organism: Homo sapiens
Source: Enrichr library CellMarker 2024
Set type: marker genes of a cell type
Resource: http://bio-bigdata.hrbmu.edu.cn/CellMarker/

Genes (12):
THBD, LILRA2, CD2, CLEC10A, XCR1, DPP4, CADM1, CLEC4A, CD226, CD1C, CLEC9A, SIRPA

Gene list: Myeloid Conventional Dendritic Cell Bone Marrow Human
